Organism: Canis lupus familiaris
Source: Gene Ontology annotations
Aspect: molecular function
Further genes annotated only to more specific terms: 678
Evidence codes: IBA biological aspect of ancestor; IEA electronic annotation

Genes annotated directly (5):
- A0A8I3RXC8: contributes to, IBA
- ECPAS: enables, IEA; IBA
- LAMTOR3: contributes to, IBA
- VPS16 (VPS16 core subunit of CORVET and HOPS complexes): contributes to, IEA
- VPS33A (VPS33A core subunit of CORVET and HOPS complexes): contributes to, IEA

Genes annotated directly: enables, IEA (62):
- A0A8I3NFQ4
- A0A8I3P9Q7
- AFAP1 (actin filament associated protein 1)
- AIMP2 (aminoacyl tRNA synthetase complex interacting multifunctional protein 2)
- AKAP9 (A-kinase anchoring protein 9)
- ARRB2 (arrestin beta 2)
- BBLN (bublin coiled coil protein)
- BCL2 (BCL2 apoptosis regulator)
- DHX16 (DEAH-box helicase 16)
- DLG1 (discs large MAGUK scaffold protein 1)
- DZIP1 (DAZ interacting zinc finger protein 1)
- EMILIN1 (elastin microfibril interfacer 1)
- FEM1A (fem-1 homolog A)
- GCN1 (GCN1 activator of EIF2AK4)
- HMGA1 (high mobility group AT-hook 1)
- IPPK (inositol-pentakisphosphate 2-kinase)
- IQGAP1 (IQ motif containing GTPase activating protein 1)
- IRAK2 (interleukin 1 receptor associated kinase 2)
- ISCU (iron-sulfur cluster assembly enzyme)
- JAG1 (jagged canonical Notch ligand 1)
- LAMTOR1
- LAMTOR2
- LETMD1 (LETM1 domain containing 1)
- LOC475831 (myomegalin-like)
- LOX (lysyl oxidase)
- LYRM4 (LYR motif containing 4)
- MAVS (mitochondrial antiviral signaling protein)
- MTMR3 (myotubularin related protein 3)
- MTMR4 (myotubularin related protein 4)
- MYD88
- NHERF1 (NHERF family PDZ scaffold protein 1)
- NMI (N-myc and STAT interactor)
- NUBP1 (NUBP iron-sulfur cluster assembly factor 1, cytosolic)
- OTUD4 (OTU deubiquitinase 4)
- PAQR4 (progestin and adipoQ receptor family member 4)
- PCNT (pericentrin)
- PGLYRP1 (peptidoglycan recognition protein 1)
- PKP2 (plakophilin 2)
- PPP1R15A (protein phosphatase 1 regulatory subunit 15A)
- PPP1R15B (protein phosphatase 1 regulatory subunit 15B)
- PPP1R3C (protein phosphatase 1 regulatory subunit 3C)
- PRNP (prion protein)
- PSEN1 (presenilin 1)
- PSMG3 (proteasome assembly chaperone 3)
- RAB11FIP3 (RAB11 family interacting protein 3)
- RRAGC (Ras related GTP binding C)
- RRAGD (Ras related GTP binding D)
- SASH1 (SAM and SH3 domain containing 1)
- SAV1 (salvador family WW domain containing protein 1)
- SGTB (small glutamine rich tetratricopeptide repeat co-chaperone beta)
- SMARCD1 (SWI/SNF related, matrix associated, actin dependent regulator of chromatin, subfamily d, member 1)
- SPPL2C (signal peptide peptidase like 2C)
- TAB1 (TGF-beta activated kinase 1 (MAP3K7) binding protein 1)
- TAB2 (TGF-beta activated kinase 1 (MAP3K7) binding protein 2)
- TANK (TRAF family member associated NFKB activator)
- TBC1D31 (TBC1 domain family member 31)
- TELO2 (telomere maintenance 2)
- TPX2 (TPX2 microtubule nucleation factor)
- TRADD (TNFRSF1A associated via death domain)
- TRIM14 (tripartite motif containing 14)
- WWC2 (WW and C2 domain containing 2)
- ZMYND10 (zinc finger MYND-type containing 10)

Genes annotated directly: enables, IBA (39):
- A0A8I3P6Z7
- A0A8I3Q3D9
- A0A8I3RV45
- APBB2 (amyloid beta precursor protein binding family B member 2)
- APBB3 (amyloid beta precursor protein binding family B member 3)
- ARRDC2 (arrestin domain containing 2)
- ARRDC3 (arrestin domain containing 3)
- ARRDC5 (arrestin domain containing 5)
- CACYBP (calcyclin binding protein)
- CRISPLD1 (cysteine rich secretory protein LCCL domain containing 1)
- CRISPLD2 (cysteine rich secretory protein LCCL domain containing 2)
- CYREN (cell cycle regulator of NHEJ)
- DEUP1 (deuterosome assembly protein 1)
- DISC1 (DISC1 scaffold protein)
- DMD (dystrophin)
- DRAXIN (dorsal inhibitory axon guidance protein)
- DRP2 (dystrophin related protein 2)
- DYTN (dystrotelin)
- GLIPR1 (GLI pathogenesis related 1)
- GLIPR1L1 (GLIPR1 like 1)
- GLIPR1L2 (GLIPR1 like 2)
- IFI27L2 (interferon alpha inducible protein 27 like 2)
- IFI6 (interferon alpha inducible protein 6)
- LOC102151424
- LOC119868838 (septin-2)
- MLPH (melanophilin)
- MYRIP (myosin VIIA and Rab interacting protein)
- PCM1 (pericentriolar material 1)
- PI15 (peptidase inhibitor 15)
- PI16 (peptidase inhibitor 16)
- SCIMP
- SEPTIN1 (septin 1)
- SEPTIN10 (septin 10)
- SEPTIN12 (septin 12)
- SEPTIN14 (septin 14)
- SEPTIN7 (septin 7)
- STRA6 (signaling receptor and transporter of retinol STRA6)
- TXNIP (thioredoxin interacting protein)
- UTRN (utrophin)

Genes annotated directly: enables, IBA; IEA (26):
AKAP5, ANAPC1, APBB1, AXIN1, AXIN2, CAV1, CAV2, CAV3, CNOT1, DLGAP1, DLGAP2, DLGAP3, DLGAP4, ECSIT, LOC119868748, NELFA, PAXX, PCLAF, PDE4DIP, PSMG2, RB1CC1, REV1, SGTA, TRAF3IP3, WWC1,
WWC3

GO term: molecular adaptor activity
The binding activity of a molecule that brings together two or more molecules through a selective, non-covalent, often stoichiometric interaction, permitting those molecules to function in a coordinated way.
Identifier: GO:0060090
Synonyms: binding, bridging
Parent terms: is a molecular_function
Child terms with annotated genes: triplet codon-amino acid adaptor activity (2); protein-macromolecule adaptor activity (691); DNA-DNA tethering activity (3); membrane-membrane adaptor activity (8)
